Procambarus milleri: curated Gene Ontology annotations
Source: UniProt-GOA
Evidence codes: ISS sequence or structural similarity

plasma membrane (cellular component, GO:0005886)
- RHO (Rhodopsin): located in, ISS
